Partial absence of foot
Homo sapiens, Human Phenotype Ontology gene annotations

An incomplete absence of the foot, with no bony elements distal to the tarsals, but with preservation of some or all of the tarsals.

Identifier: HP:0030032
Parent terms: is a Aplasia/Hypoplasia involving bones of the feet

Genes with this phenotype in their diseases (1):
- GLI3 (GLI family zinc finger 3): Isolated tibial hemimelia (ORPHA:93322, occasional)
